# PMC2707763__F6

Organism: Homo sapiens
Source: Harmonizome dataset PFOCR Pathway Figure Associations 2024
Set type: pathway
Association: protein-pathway associations extracted from figures in published literature
Measurement: association by literature curation

PROK1 induction of RCAN1-4 and IL-8 (Pathway Figure Optical Character Recognition, )

Genes (7):
RCAN1 RCAN2 CA3 PROKR1 C2 PROK1 RCAN3

Study: PMC2707763
Link: https://pfocr.wikipathways.org/figures/PMC2707763__F6.html
